odorant binding
Homo sapiens, Gene Ontology annotations

Binding to an odorant, any substance capable of stimulating the sense of smell.

Identifier: GO:0005549
Parent terms: is a binding
Child terms with annotated genes: pheromone binding (6)
Aspect: molecular function
Evidence codes: IBA biological aspect of ancestor; IDA direct assay; IEA electronic annotation; NAS non-traceable author statement

Genes annotated directly (5):
- OBP2B (odorant binding protein 2B): enables, NAS PMID:10607840
- OR5AN1 (olfactory receptor family 5 subfamily AN member 1): enables, IDA PMID:25901328
- OR5AR1 (olfactory receptor family 5 subfamily AR member 1): enables, IEA
- OR2C1 (olfactory receptor family 2 subfamily C member 1): enables, IEA
- OBP2A (odorant binding protein 2A): enables, NAS PMID:10607840; IDA PMID:16546182

Genes annotated directly: enables, IBA (24):
OR4E1, OR10R2, OR1K1, OR12D1, OR1R1, OR6N2, OR10J4, OR12D2, OR13G1, OR10Z1, OR10K1, OR2A7, OR6K3, OR6K6, OR4E2, OR2A25, OR12D3, OR10T2, OR10J3, GPR148, OR10K2, OR6K2, OR2A4, OR10J1

Further genes annotated to more specific terms (6):
VN1R1, VN1R2, VN1R17P, VN1R3, VN1R5, VN1R4
